# misfolded protein binding

Organism: Homo sapiens
Source: Harmonizome dataset GO Molecular Function Annotations
Set type: molecular function
Association: gene-molecular function associations from curated gene annotations
Measurement: association by literature curation

Interacting selectively and non-covalently with a misfolded protein. (Gene Ontology, GO_0051787)

Genes (11):
- DNAJC3 (DnaJ heat shock protein family (Hsp40) member C3)
- DNAJC10 (DnaJ heat shock protein family (Hsp40) member C10)
- DNAJB9 (DnaJ heat shock protein family (Hsp40) member B9)
- SDF2L1 (stromal cell derived factor 2 like 1)
- EDEM1 (ER degradation enhancing alpha-mannosidase like protein 1)
- HSPA5 (heat shock protein family A (Hsp70) member 5)
- CLU (clusterin)
- STUB1 (STIP1 homology and U-box containing protein 1)
- F12 (coagulation factor XII)
- HDAC6 (histone deacetylase 6)
- TOR1A (torsin family 1 member A)

Link: http://amigo.geneontology.org/amigo/term/GO:0051787
